# complement component 4B deficiency

Organism: Rattus norvegicus
Source: Alliance of Genome Resources disease annotations
Evidence codes: IEA electronic annotation

A complement deficiency that is characterized by recurrent bacterial infections, caused by C4B deficiency.

Associated genes (1):
- C4b (complement C4B): implicated via orthology, IEA based on C4B (Hsa)

Identifier: DOID:0060298
Synonyms: C4BD; C4B DEFICIENCY
Parent terms: is a complement deficiency
